nephron tubule development
Rattus norvegicus, Gene Ontology annotations

The progression of a nephron tubule over time, from its initial formation to the mature structure. A nephron tubule is an epithelial tube that is part of the nephron, the functional part of the kidney.

Identifier: GO:0072080
Parent terms: is a renal tubule development; is a nephron epithelium development
Child terms with annotated genes: pronephric nephron tubule development (1); proximal tubule development (19); distal tubule development (11); proximal convoluted tubule development (2); proximal straight tubule development (1); ascending thin limb development (3); thick ascending limb development (2); distal convoluted tubule development (5); connecting tubule development (1); loop of Henle development (11); nephron tubule morphogenesis (79); nephron tubule epithelial cell differentiation (2); metanephric nephron tubule development (23)
Aspect: biological process
Evidence codes: ISO sequence orthology

Genes annotated directly (1):
- Wnt6 (Wnt family member 6): acts upstream of or within, ISO

Further genes annotated to more specific terms (103):
Ilk, Nog, Heyl, Wt1, Cd44, Commd5, Gdnf, Calb1, Ctns, Mir216b, Grem1, Tsc2, Lhx1, Hes1, Tcf21, Pax2, Fat4, Hs2st1, Agt, Lzts2, Dchs2, Npnt, Six1, Adamts16, Irx1,
Gpc3, Jag1, Smad4, Dll1, Pax8, Fmn1, Eya1, Umod, Wnt9b, Bmp4, Notch2, Hes5, Hey1, Slc15a2, Aqp11, Fgf2, Hoxa11, Tacstd2, Mir217, Hs3st3b1, Ctnnbip1, Lgr4, Irx3, Slc4a4, Sox8,
Aqp1, Anpep, Pbx1, Cited1, Wnt4, Tmem59l, Osr1, Hnf1b, Bcl2, Tfap2b, Sox9, Shh, Notch1, Acat1, Slc15a1, Pou3f3, Dchs1, Bmp2, Dlg1, Abcc2, Foxd1, Wnt7b, Myc, Fgf1, Slc2a5,
Pkd1, Hoxd11, Lrp2, Hs3st3a1, Klhl3, Sall1, Wnt11, Slc22a1, Gata3, Timeless, Kif26b, Irx2, Ctnnb1, Slc22a6, Mef2c, Dspp, Gli3, Mir216a, Lama5, Pgf, Wnt1, Pspn, Gzf1, Greb1l, Mtss1,
Wnk4, Fgf8, Ptch1
